Gene list: PMC6983753 F5
Species: Homo sapiens
Database: Enrichr library PFOCR Pathways 2023
Study: PMC6983753
Set type: genes read from a pathway figure of a published paper
Resource: https://pfocr.wikipathways.org/

Genes (19):
- MBD2 (methyl-CpG binding domain protein 2)
- DNMT1 (DNA methyltransferase 1)
- DNMT3B (DNA methyltransferase 3 beta)
- SAP130 (Sin3A associated protein 130)
- MTA1 (metastasis associated 1)
- SAP30 (Sin3A associated protein 30)
- RBBP7 (RB binding protein 7, chromatin remodeling factor)
- CHD4 (chromodomain helicase DNA binding protein 4)
- MTA3 (metastasis associated 1 family member 3)
- SIN3B (SIN3 transcription regulator family member B)
- SAP18 (Sin3A associated protein 18)
- HDAC2 (histone deacetylase 2)
- DNMT3A (DNA methyltransferase 3 alpha)
- RBBP4 (RB binding protein 4, chromatin remodeling factor)
- MTA2 (metastasis associated 1 family member 2)
- SAP18B
- ING2 (inhibitor of growth family member 2)
- MBD3 (methyl-CpG binding domain protein 3)
- CHD3 (chromodomain helicase DNA binding protein 3)
